LMO2 (Homo sapiens): relations recorded in MSigDB transcription factor motif sets

LMO2 controls expression of ABCA12; ABCG5; ABCG8; ABL1; ACAP1; ACVRL1; ADAM12; ADAMTSL1; ADCY6; ADCY8; ADM; ADRA2C; AGAP2; AGAP3; AGPAT4; AJUBA; ALX3; AMD1; AMFR; AMHR2; ANGPT1; ANKRD13B; ANKS1B; ANP32A; AP1B1.
LMO2 controls expression of AP1S2; AQP2; ARHGEF10L; ARHGEF38; ARL5B; ARRDC3; ART4; ASIC2; ATP1B1; ATP2B3; ATP6V0A1; ATXN7L2; B4GALT6; BABAM1; BAMBI; BARHL1; BCL6; BCL9L; BHLHE22; BIN1; BMP6; BNC2; BRINP3; BRSK1; C22orf31.
LMO2 controls expression of C2CD2L; CA7; CACNA1F; CACNA2D3; CADM1; CALB1; CALM2; CALM3; CAMK1D; CAPN1; CAST; CAVIN2; CCDC78; CCL27; CCND2; CCNE1; CCNL2; CCNYL1; CCSER2; CD34; CD79A; CDH2; CDH5; CHD6; CHRND.
LMO2 controls expression of CITED2; CKM; CLSTN3; CLU; CMAS; CNNM2; CNOT3; COL12A1; COL26A1; COMMD5; CPEB4; CPNE1; CRABP2; CREB5; CREBBP; CRELD1; CRLS1; CSF2; CTCF; CYB5D1; CYB5D2; CYP26A1; DAB2; DALRD3; DCLK2.
LMO2 controls expression of DCTN1; DDB1; DIO2; DLG1; DLX3; DMTF1; DMTN; DNAH17; DNAJC11; DNMT3A; DOCK9; DOK2; DOK7; E2F1; ECHDC2; EDA; ELAPOR1; ELAVL4; ELF1; ELL3; ELMO1; EN1; ENOX1; EPB41; EPB42.
LMO2 controls expression of EPHA2; ERBB3; ERP29; ESRP2; EVX1; EXOC3L2; EXOC6; EXTL3; FAM106A; FBXL18; FBXW9; FCMR; FEV; FGF11; FGF12; FGF16; FGF7; FGF8; FGR; FHL3; FKBP2; FOSL1; FOSL2; FOXA1; FOXO4.
LMO2 controls expression of FOXP2; FSCN2; FYN; FZD4; GAB2; GADD45G; GAS2L1; GATA1; GATA2; GATA6; GFRA1; GFRA3; GJB4; GNAS; GNG13; GNG8; GPLD1; GPR156; GRID2; GRIN1; GRIN2B; GSE1; GSPT2; GUCA2A; HAGHL.
LMO2 controls expression of HAPLN2; HBZ; HCRTR2; HES6; HID1; HIF3A; HINT1; HIPK4; HMGN2; HNF1A; HNRNPL; HOXA10; HOXA11; HOXC11; HOXD10; HPSE2; HTR7; HYAL3; ICAM2; ID1; ID2; IDE; IGF2; IGF2-AS; IGFBP5.
LMO2 controls expression of IL17C; IL34; ILRUN; IMPDH1; ING4; INHA; INVS; IRF1; ISL1; ISYNA1; ITGA7; ITGB1BP2; JADE1; JAG1; JMJD6; JOSD1; KAZALD1; KCNB1; KCNIP2; KCNJ15; KCNK3; KCNN3; KEAP1; KIF5B; KIRREL2.
LMO2 controls expression of KLHDC8B; KMT2E; KRT72; KTN1; L3MBTL2; LARP1B; LCAT; LHX6; LIFR; LINC00670; LMO1; LRATD2; LRP10; LRRC4; LRRC8D; LRRN1; LYL1; LYPD1; MACO1; MAML3; MAP3K14; MAP3K3; MAP3K4; MAP4K3; MAP4K5.
LMO2 controls expression of MAP7; MAPT; MASP1; MAZ; MBNL1; MCTS1; MDGA1; MFF; MITF; MKRN4P; MLLT6; MOGAT2; MRGPRG-AS1; MTCH2; MTUS1; MYADM; MYCL; MYH10; MYH4; MYL11; MYL7; MYO18A; MYO1E; NAA38; NAA80.
LMO2 controls expression of NBEA; NCDN; NDRG2; NECTIN2; NEURL1; NFE2; NHLH1; NMNAT2; NOB1; NPEPPS; NR2E1; NR3C1; NR4A1; NR5A2; NRG2; NRK; NRP2; NSG2; NSMCE2; NTF4; NUFIP2; NUMBL; OSR1; OTOP2; OTX2.
LMO2 controls expression of OXR1; PADI4; PAQR5; PARD6A; PARP8; PAX2; PAX9; PCDH9; PCDHA1; PCDHA10; PCDHA6; PCSK4; PDGFB; PEX5; PGGT1B; PHOX2B; PI4K2A; PILRB; PIM2; PIP5K1B; PITX2; PKIA; PKN1; PLA2G1B; PLEC.
LMO2 controls expression of PLEKHG6; PLEKHH3; PLXNB3; PMS2P5; PNLIPRP1; PPARGC1A; PPM1A; PPM1E; PPOX; PPP1R16B; PPP2R3A; PPP2R5C; PPP4R3B; PPT2; PPTC7; PRDM1; PRDM10; PRDM15; PRELID1; PRKAG1; PRKCZ; PRR18; PRR34; PSIP1; PTCHD1.
LMO2 controls expression of PTP4A1; PTPRJ; RAB24; RAB3C; RAB43; RANBP9; RAP1B; RAP1GAP2; RARG; RBFOX1; RBP3; RBP5; RBPMS; REEP6; RELCH; REM2; RFLNB; RIMKLA; RIN1; RIPK4; RNF112; RNF183; RPL28; RPS6KB1; RPUSD4.
LMO2 controls expression of RTL9; RUNX1; RUNX1T1; S1PR2; SALL1; SAMD7; SCHIP1; SCUBE3; SEMA6A; SEMA7A; SERF2; SETD2; SFRP5; SFTPC; SGIP1; SH2B3; SH2D3C; SH3TC2; SIX1; SKIDA1; SLC13A1; SLC23A2; SLC26A9; SLC38A3; SLC41A1.
LMO2 controls expression of SLC4A1; SLC8A3; SMPD3; SMTNL2; SNX17; SORCS2; SOX14; SOX5; SP3; SPEG; SPINT1; SPMIP9; SPRY4; SPTB; SRM; STAG3L4; STARD13; STAU1; STMN2; SUSD1; SYN1; SYNE1; SYNJ1; SYT4; SYT7.
LMO2 controls expression of TACC1; TBX19; TBX5; TCF21; TFR2; TGFB3; TJP1; TLNRD1; TMEM196; TMT1B; TNFRSF21; TNFSF13; TNFSF13B; TNK2; TNPO3; TOB1; TPH2; TRAPPC13; TRIM10; TRIM15; TRIM23; TRIM63; TRIM8; TRPM3; TSHB.
LMO2 controls expression of TSPAN13; TSPAN2; TTBK2; TUBAL3; UBE2B; UNC13B; UNC13D; UROD; USH1G; VDR; VPREB1; VPS18; VSTM2A; WBP4; WNT11; WNT3A; WNT6; WNT9A; WTAP; WWC1; XPO6; ZBTB7B; ZFPM1; ZNF133; ZNF521.
LMO2 controls expression of ZNF710; ZRANB1; ZZEF1.
LMO2 has its expression controlled by CBFA2T2; CBFA2T3; GATA1; GATA4; HAND1; HOXA3; IRF1; MECOM; MEIS1; RUNX1; TCF3; ZEB1.